Gene list: PMC11216188-peerj-12-17616-s013.pdf-307-CEBPB_CEBPB
Species: Homo sapiens
Database: Harmonizome dataset Rummagene Transcription Factor Associations 2026
Study: PMC11216188
Set type: transcription factor
Association: gene-transcription factor associations from automated text-mining of biomedical literature
Measurement: association by text-mining

Genes (37):
- KCNG1 (potassium voltage-gated channel modifier subfamily G member 1)
- ADNP (activity dependent neuroprotector homeobox)
- VAPB (VAMP associated protein B and C)
- PPP1R3D (protein phosphatase 1 regulatory subunit 3D)
- TSHZ2 (teashirt zinc finger homeobox 2)
- ZNF217 (zinc finger protein 217)
- BCAS4 (breast carcinoma amplified sequence 4)
- PFDN4 (prefoldin subunit 4)
- CTSZ (cathepsin Z)
- AURKA (aurora kinase A)
- PARD6B (par-6 family cell polarity regulator beta)
- ATP5F1E (ATP synthase F1 subunit epsilon)
- STX16 (syntaxin 16)
- FAM217B (family with sequence similarity 217 member B)
- DPM1 (dolichyl-phosphate mannosyltransferase subunit 1, catalytic)
- NFATC2 (nuclear factor of activated T cells 2)
- FAM209B (family with sequence similarity 209 member B)
- DOK5 (docking protein 5)
- RTF2 (replication termination factor 2)
- ZBP1 (Z-DNA binding protein 1)
- NELFCD (negative elongation factor complex member C/D)
- RAB22A (RAB22A, member RAS oncogene family)
- RAE1 (ribonucleic acid export 1)
- ATP9A (ATPase phospholipid transporting 9A)
- CASS4 (Cas scaffold protein family member 4)
- PMEPA1 (prostate transmembrane protein, androgen induced 1)
- PTPN1 (protein tyrosine phosphatase non-receptor type 1)
- APCDD1L (APC down-regulated 1 like)
- CDH4 (cadherin 4)
- NPEPL1 (aminopeptidase like 1)
- GNAS (GNAS complex locus)
- ZFP64 (ZFP64 zinc finger protein)
- MIMS2 (mitochondrial inner membrane structural 2)
- RBM38 (RNA binding motif protein 38)
- MOCS3 (molybdenum cofactor synthesis 3)
- CSTF1 (cleavage stimulation factor subunit 1)
- PRELID3B (PRELI domain containing 3B)
